Organism: Mus musculus
Source: Gene Ontology annotations
Aspect: biological process
Evidence codes: IBA biological aspect of ancestor; IDA direct assay; IEA electronic annotation; IMP mutant phenotype; ISO sequence orthology

Genes annotated directly (14):
- Sfn (stratifin): involved in, IDA PMID:18606808
- Tcp11 (t-complex protein 11): involved in, IDA PMID:27105888
- Edn1 (endothelin 1): involved in, IEA; ISO (part of positive regulation of cation channel activity) PMID:30990108
- Crem (cAMP responsive element modulator): involved in, IBA
- Ezr (ezrin): involved in, IEA; ISO
- Ghrhr (growth hormone releasing hormone receptor): involved in, ISO; IEA
- Atf1 (activating transcription factor 1): involved in, IBA; IEA; ISO (part of response to purine-containing compound; part of inhibition of non-skeletal tissue mineralization) PMID:25644539
- Scn11a (sodium channel, voltage-gated, type XI, alpha): involved in, IMP PMID:31534133
- Ednra (endothelin receptor type A): involved in, IEA; ISO (part of positive regulation of cation channel activity) PMID:30990108
- Akap12 (A kinase anchor protein 12): involved in, IEA
- Mroh2b (maestro heat-like repeat family member 2B): involved in, IDA PMID:27105888
- Pde4d (phosphodiesterase 4D, cAMP specific): involved in, IDA PMID:10518565; IMP PMID:10518565
- Prkaca (protein kinase, cAMP dependent, catalytic, alpha): involved in, ISO; ISO (occurs in hepatocyte) PMID:11698644
- Creb1 (cAMP responsive element binding protein 1): involved in, IBA; IEA; ISO; ISO (part of response to purine-containing compound; part of inhibition of non-skeletal tissue mineralization) PMID:25644539

Genes annotated directly: involved in, ISO (9):
- Akap7 (A kinase anchor protein 7)
- Akap6 (A kinase anchor protein 6)
- Ptger4 (prostaglandin E receptor 4 (subtype EP4))
- Srcap (Snf2-related CREBBP activator protein)
- Adcy8 (adenylate cyclase 8)
- Crebbp (CREB binding protein)
- Glp1r (glucagon-like peptide 1 receptor)
- Adcyap1r1 (adenylate cyclase activating polypeptide 1 receptor 1)
- Ptger3 (prostaglandin E receptor 3 (subtype EP3))

GO term: cAMP/PKA signal transduction
An intracellular signaling cassette that starts with production of cyclic AMP (cAMP) by adenylate cyclase (either transmembrane or soluble), which activates protein kinase A, and ends with activation of downstream effectors such as the transcription factor CREB that further transmit the signal within the cell.
Identifier: GO:0141156
Synonyms: cAMP/PKA signaling cassette
Parent terms: is a intracellular signaling cassette
